Opsismodysplasia
Homo sapiens, Rat Genome Database disease ontology annotations

Opsismodysplasia is a rare skeletal dysplasia involving delayed bone maturation. Clinical signs observed at birth include short limbs, small hands and feet, relative macrocephaly with a large anterior fontanel, and characteristic craniofacial abnormalities including a prominent brow, depressed nasal bridge, a small anteverted nose, and a relatively long philtrum. Death in utero or secondary to respiratory failure during the first few years of life has been reported, but there can be long-term survival. Typical radiographic findings include shortened long bones with delayed epiphyseal ossification, severe platyspondyly, metaphyseal cupping, and characteristic abnormalities of the metacarpals and phalanges.

Identifier: DOID:9002202
Synonyms: INPPL1-RELATED CONDITION; INPPL1-RELATED DISORDERS; OPSMD
Parent terms: is a osteochondrodysplasia
Evidence codes: EXP inferred from experiment; IAGP association of genotype and phenotype

Genes annotated directly (19):
- SOX9 (SRY-box transcription factor 9): IAGP from ClinVar PMID:25741868
- SALL1 (spalt like transcription factor 1): IAGP from ClinVar PMID:28492532
- YWHAZ (tyrosine 3-monooxygenase/tryptophan 5-monooxygenase activation protein zeta): IAGP from ClinVar PMID:25741868
- ALPL (alkaline phosphatase, biomineralization associated): IAGP from ClinVar PMID:10332035
- GATAD2B (GATA zinc finger domain containing 2B): IAGP from ClinVar PMID:25741868
- KDM6A (lysine demethylase 6A): IAGP from ClinVar PMID:23076834
- TRPV4 (transient receptor potential cation channel subfamily V member 4): IAGP from ClinVar PMID:19232556
- INPPL1 (inositol polyphosphate phosphatase like 1): EXP from CTD; IAGP from ClinVar; IAGP from OMIM; 3 more
- EP300 (EP300 lysine acetyltransferase): IAGP from ClinVar PMID:25741868
- TBCK (TBC1 domain containing kinase): IAGP from ClinVar PMID:25741868
- CUL9 (cullin 9): IAGP from ClinVar PMID:25741868
- IGF1R (insulin like growth factor 1 receptor): IAGP from ClinVar PMID:25741868
- ARID1A (AT-rich interaction domain 1A): IAGP from ClinVar PMID:28492532
- ARMC9 (armadillo repeat containing 9): IAGP from ClinVar PMID:25741868
- FGFR2 (fibroblast growth factor receptor 2): IAGP from ClinVar PMID:16418739
- SET (SET nuclear proto-oncogene): IAGP from ClinVar PMID:25741868
- GET4 (guided entry of tail-anchored proteins factor 4): IAGP from ClinVar PMID:32395830
- MAP3K7 (mitogen-activated protein kinase kinase kinase 7): IAGP from ClinVar PMID:25741868
- NF1 (neurofibromin 1): IAGP from ClinVar PMID:21354044

Genes annotated directly: IAGP from ClinVar (5):
- PIK3CA (phosphatidylinositol-4,5-bisphosphate 3-kinase catalytic subunit alpha)
- FRMPD4 (FERM and PDZ domain containing 4)
- CACNA1A (calcium voltage-gated channel subunit alpha1 A)
- BMP2 (bone morphogenetic protein 2)
- MED23 (mediator complex subunit 23)
